Gene list: USF1_HepG2_hg19_2 (part 3 of 3)
Species: Homo sapiens
Database: Harmonizome dataset ENCODE Transcription Factor Binding Site Profiles
Set type: transcription factor binding site profile
Association: gene-transcription factor binding site profile associations by binding of transcription factor near transcription start site of gene in cell line
Measurement: transcription factor DNA-binding by ChIP-seq

Genes, continued:
RAB5A, RAB5C, RAB6B, RAB7A, RAB9A, RABAC1, RABEP1, RABEPK, RABGAP1, RABGEF1, RABGGTA, RABGGTB, RABL2A, RABL2B, RABL6, RAC1, RACGAP1, RAD17, RAD23A, RAD50, RAD51, RAD51AP1, RAD51D, RAD51L3-RFFL, RAD54L,
RAD9A, RADIL, RAE1, RAET1G, RAET1K, RAI14, RALGAPA1, RALGAPA2, RALGDS, RAMAC, RAMP2, RAN, RANBP1, RANBP10, RANBP2, RANBP3, RANGRF, RAP1GAP, RAP2A, RAP2C, RAPGEF1, RAPGEF3, RAPGEF6, RAPSN, RARG,
RASA4, RASA4CP, RASAL2, RASAL3, RASGRF1, RASGRF2, RASGRP1, RASSF3, RASSF7, RAVER1, RBAK, RBAK-RBAKDN, RBBP4, RBBP6, RBBP8, RBFOX3, RBKS, RBM15, RBM15B, RBM18, RBM19, RBM28, RBM3, RBM34, RBM39,
RBM4B, RBM5, RBM6, RBMXL1, RBP4, RBX1, RC3H2, RCAN1, RCBTB1, RCC2, RCCD1, RCHY1, RCL1, RCOR3, RCVRN, RDH14, RECQL5, REEP3, REEP4, RELA, RELB, RELL1, RELN, RENBP, REPIN1,
REREP3, RETREG2, RETREG3, REV1, REV3L, REX1BD, REXO1L1P, REXO1L2P, REXO2, REXO4, RFESD, RFK, RFNG, RFX1, RFX5, RFX7, RFXANK, RGL1, RGL2, RGPD1, RGPD2, RGPD5, RGPD6, RGPD8, RGS10,
RGS14, RGS5, RGS7, RGS7BP, RGS9BP, RHBDD3, RHBDF2, RHCG, RHEB, RHEBL1, RHNO1, RHOA, RHOBTB3, RHOD, RHOG, RHOH, RHOT1, RHOU, RHPN2, RIC1, RIDA, RILP, RIMBP3, RIMBP3B, RIMBP3C,
RIMKLB, RIMOC1, RIOK1, RIOK2, RIOK3, RIOX2, RIT1, RITA1, RLF, RLIG1, RLIM, RMC1, RMDN1, RMDN3, RMND1, RMND5A, RMP64, RMRP, RNASE2CP, RNASE4, RNASEH1, RNASEH2B, RNASEK, RNASEK-C17orf49, RNASET2,
RND1, RNF103-CHMP3, RNF114, RNF115, RNF123, RNF125, RNF128, RNF144B, RNF145, RNF146, RNF166, RNF181, RNF185, RNF19B, RNF213, RNF24, RNF34, RNF4, RNF43, RNF44, RNF5P1, RNF7, RNFT2, RNH1, RNMT,
RNPEPL1, RNU11, RNU4ATAC, RO60, ROCK1P1, ROMO1, ROPN1, ROR1, RORC, RP2, RPA1, RPAIN, RPAP1, RPAP3, RPF2, RPGRIP1L, RPIA, RPL10, RPL10A, RPL12, RPL13A, RPL13AP5, RPL19, RPL22, RPL22L1,
RPL23, RPL23AP53, RPL23AP7, RPL24, RPL27, RPL27A, RPL29, RPL29P2, RPL32, RPL36AL, RPL38, RPL39, RPL5, RPL7L1, RPL8, RPLP1, RPLP2, RPN1, RPP14, RPP30, RPP38, RPP38-DT, RPPH1, RPRD1B, RPS11,
RPS14, RPS15, RPS17, RPS19BP1, RPS2, RPS21, RPS23, RPS27A, RPS28, RPS29, RPS4Y1, RPS5, RPS6, RPS6KA2, RPS6KA5, RPS7, RPS7P5, RPS8, RPS9, RPSA, RPUSD1, RPUSD4, RRAGB, RRAGC, RRAGD,
RRAS, RREB1, RRN3, RRN3P1, RRN3P2, RRN3P3, RRP1, RRP12, RRP15, RRP1B, RRP7A, RRP7BP, RRP9, RRS1, RSAD1, RSPH3, RSPH6A, RSPRY1, RSU1, RTEL1, RTEL1-TNFRSF6B, RTL10, RTN4, RTN4R, RUFY1,
RUMY1, RUMY2, RUMY4, RUSC1-AS1, RUSC2, RYBP, S100A6, S100A8, S100PBP, SACK1C, SACK1G, SACM1L, SAE1, SAMD10, SAMM50, SAP130, SAP25, SAP30, SAP30BP, SAR1B, SARDH, SARM1, SARS2, SASH1, SASH3,
SAT2, SAXO2, SAYSD1, SBDS, SBDSP1, SBNO2, SC5D, SCAF1, SCAF11, SCAF4, SCAF8, SCAMP2, SCAMP3, SCAMP4, SCAMP5, SCAND1, SCAP, SCARA3, SCARB1, SCARB2, SCARNA13, SCARNA16, SCARNA2, SCD, SCFD1,
SCFD2, SCGB1C1, SCLY, SCMH1, SCN4A, SCN5A, SCNN1D, SCO2, SCPEP1, SCRN1, SCRN2, SCRT1, SCRT2, SCYL1, SCYL2, SDAD1, SDF2, SDF4, SDHAP1, SDHAP2, SDHB, SDHC, SDHD, SDR39U1, SEC11C,
SEC13, SEC14L1, SEC14L4, SEC16A, SEC23A, SEC23IP, SEC24A, SEC61A1, SEC61A2, SECISBP2, SECISBP2L, SEH1L, SEL1L, SEL1L3, SELENOH, SELENOO, SELENOS, SELPLG, SEMA3G, SEMA4C, SENP2, SENP3, SENP3-EIF4A1, SENP6, SEPHS2,
SEPSECS, SEPTIN10, SEPTIN11, SEPTIN14P20, SEPTIN2, SEPTIN3, SEPTIN7P2, SEPTIN7P9, SEPTIN8, SERAC1, SERBP1, SERF1A, SERF1B, SERF2, SERF2-C15ORF63, SERGEF, SERHL2, SERPINA5, SERPINB1, SERPINC1, SERPINE1, SERPINF1, SERPINF2, SET, SETD1A,
SETD4, SETD6, SETD9, SETDB1, SETMAR, SEZ6L2, SF3B1, SFN, SFR1, SFT2D2, SFT2D3, SFXN2, SFXN4, SGF29, SGMS1, SGO1, SGSH, SGSM3, SGTA, SGTB, SH2B1, SH2B3, SH2D4A, SH2D5, SH3BP2,
SH3GL1, SH3GLB2, SH3KBP1, SH3PXD2A, SH3TC1, SH3YL1, SHC2, SHC3, SHF, SHFL, SHISA4, SHLD2, SHMT1, SHMT2, SHPK, SIAH1, SIAH2, SIGLEC17P, SIGMAR1, SIK2, SIK3, SIL1, SIM2, SINHCAF, SIRAL1,
SIRAL2, SIRT1, SIRT2, SIRT5, SIRT6, SIRT7, SIT1, SIX4, SIX5, SKAP2, SKIC3, SKIDA1, SKP1, SKP2, SLBP, SLC10A5, SLC11A2, SLC12A5, SLC12A7, SLC12A8, SLC12A9, SLC15A3, SLC15A4, SLC16A1, SLC16A13,
SLC16A3, SLC16A6, SLC17A2, SLC17A5, SLC17A9, SLC19A1, SLC19A2, SLC1A5, SLC1A7, SLC20A1, SLC20A2, SLC22A10, SLC22A23, SLC22A31, SLC22A4, SLC23A2, SLC25A1, SLC25A10, SLC25A13, SLC25A15, SLC25A16, SLC25A17, SLC25A18, SLC25A19, SLC25A20,
SLC25A25, SLC25A29, SLC25A30, SLC25A31, SLC25A32, SLC25A33, SLC25A36, SLC25A37, SLC25A38, SLC25A39, SLC25A4, SLC25A40, SLC25A44, SLC25A46, SLC25A47, SLC25A5, SLC25A5-AS1, SLC25A51, SLC25A6, SLC26A1, SLC26A11, SLC26A2, SLC27A1, SLC27A2, SLC29A4,
SLC2A13, SLC2A2, SLC2A4, SLC2A4RG, SLC2A7, SLC2A8, SLC30A1, SLC30A6, SLC30A7, SLC31A2, SLC33A1, SLC33A2, SLC34A3, SLC35A2, SLC35A5, SLC35B2, SLC35B4, SLC35C1, SLC35D4, SLC35E1, SLC35E2A, SLC35E2B, SLC35E3, SLC35F2, SLC35F6,
SLC35H1, SLC36A1, SLC37A3, SLC37A4, SLC38A1, SLC38A2, SLC38A5, SLC38A6, SLC38A7, SLC38A8, SLC38A9, SLC39A1, SLC39A10, SLC39A11, SLC39A13, SLC39A14, SLC39A4, SLC39A6, SLC39A8, SLC3A2, SLC41A1, SLC43A1, SLC44A1, SLC45A4, SLC46A2,
SLC47A2, SLC48A1, SLC49A4, SLC4A10, SLC4A2, SLC51B, SLC52A3, SLC5A6, SLC60A2, SLC61A1, SLC66A1, SLC67A1, SLC68A1, SLC6A10P, SLC6A6, SLC6A8, SLC6A9, SLC71A1, SLC71A2, SLC71A3P, SLC75A1, SLC7A2, SLC7A5, SLC7A5P1, SLC7A5P2,
SLC7A6, SLC7A6OS, SLC7A9, SLC9A3-OT1, SLC9A5, SLC9A8, SLC9B2, SLCO4A1, SLEAR, SLF2, SLK, SLMAP, SLX1A, SLX1A-SULT1A3, SLX1B, SLX1B-SULT1A4, SLX4, SLX9, SMA4, SMAD2, SMAD3, SMAD6, SMAD7, SMAD9, SMARCC1,
SMARCC2, SMARCD2, SMC3, SMC5, SMCHD1, SMCO4, SMCR8, SMDT1, SMG1, SMG5, SMG7, SMG7-AS1, SMG8, SMG9, SMIM11, SMIM12, SMIM19, SMIM20, SMIM24, SMIM26, SMIM29, SMIM43, SMIM45, SMIM7, SMN1,
SMN2, SMNDC1, SMOC1, SMPD4, SMPDL3A, SMYD4, SNAI1, SNAP29, SNAP47, SNAP91, SNAPC5, SNAPIN, SNAR-A1, SNAR-A10, SNAR-A11, SNAR-A12, SNAR-A13, SNAR-A14, SNAR-A2, SNAR-A3, SNAR-A4, SNAR-A5, SNAR-A6, SNAR-A7, SNAR-A8,
SNAR-A9, SNAR-B1, SNAR-B2, SNAR-C1, SNAR-C2, SNAR-C3, SNAR-C4, SNAR-C5, SNAR-D, SNAR-E, SNAR-F, SNAR-H, SNAR-I, SND1, SNHG1, SNHG10, SNHG12, SNHG20, SNHG29, SNHG4, SNHG5, SNHG7, SNHG8, SNHG9, SNIP1,
SNN, SNORA11B, SNORA14B, SNORA16A, SNORA17A, SNORA21, SNORA24, SNORA26, SNORA3A, SNORA44, SNORA48, SNORA50C, SNORA52, SNORA55, SNORA6, SNORA64, SNORA67, SNORA70, SNORA71D, SNORA78, SNORA80B, SNORA84, SNORD104, SNORD105, SNORD110,
SNORD114-21, SNORD114-22, SNORD114-23, SNORD114-24, SNORD114-25, SNORD114-26, SNORD114-27, SNORD114-28, SNORD1A, SNORD1B, SNORD1C, SNORD25, SNORD26, SNORD27, SNORD28, SNORD35B, SNORD45A, SNORD45C, SNORD46, SNORD49A, SNORD49B, SNORD50A, SNORD50B, SNORD51, SNORD55,
SNORD74, SNORD75, SNORD76, SNORD77, SNRNP48, SNRPA, SNRPC, SNRPD1, SNRPD2, SNRPE, SNUPN, SNX1, SNX13, SNX14, SNX16, SNX17, SNX2, SNX24, SNX27, SNX3, SNX30, SNX4, SNX5, SNX8, SOAT1,
SOAT2, SOCS2, SOCS5, SORBS3, SORD, SORL1, SOWAHC, SOWAHD, SOX12, SOX18, SOX2, SOX8, SP100, SP140, SP5, SPAG4, SPAG7, SPAG8, SPAG9, SPART-AS1, SPAST, SPATA12, SPATA2, SPATA20, SPATA2L,
SPATA4, SPATC1L, SPATS2L, SPCS1, SPCS2, SPCS3, SPDYA, SPDYE2, SPDYE2B, SPDYE6, SPDYE8, SPG11, SPG21, SPHK1, SPIN2A, SPIN2B, SPINDOC, SPNS1, SPOCD1, SPOUT1, SPPL3, SPRED1, SPRED3, SPRING1, SPRY2,
SPRYD3, SPRYD4, SPSB2, SPTBN1, SPTBN2, SPTLC1, SPTLC2, SQOR, SQSTM1, SRA1, SRBD1, SRC, SRCAP, SRCIN1, SRD5A1, SRD5A3, SREBF1, SREK1, SRFBP1, SRGAP2B, SRL, SRM, SRP54, SRP68, SRP9,
SRPRA, SRRD, SRRM1, SRSF2, SRSF3, SRSF4, SRSF6, SSBP1, SSR1, SSR3, SSTR1, SSTR2, SSTR3, SSU72, SSUH2, ST13, ST3GAL1, ST3GAL2, ST3GAL5, ST3GAL6, ST6GALNAC3, ST6GALNAC6, ST7, ST7-AS1, ST7-OT4,
STAG1, STAG3, STAG3L1, STAG3L2, STAG3L3, STAG3L4, STAMBP, STAP2, STAR, STARD10, STARD13, STARD7, STAT1, STAT2, STAT3, STAT5A, STAT6, STAU1, STC2, STEAP1, STEAP3, STEEP1, STIP1, STK11, STK17A,
STK17B, STK25, STK26, STK33, STK35, STK4, STMN1, STMN3, STMP1, STN1, STPG1, STPG3, STRA13, STRBP, STRN, STT3A, STT3B, STUB1, STX10, STX16, STX16-NPEPL1, STX17, STX18, STX2, STX3,
STX4, STX5, STX6, STX7, STX8, STXBP2, STXBP3, STXBP4, SUB1, SUCLG2, SUGP2, SUGT1, SULT1A2, SULT1A3, SULT1A4, SULT1C2, SULT2A1, SUMF1, SUMO3, SUN1, SUPT16H, SUPT3H, SUPT5H, SUPT6H, SUPV3L1,
SURF1, SURF2, SURF6, SUV39H2, SUZ12, SUZ12P1, SVOPL, SWAP70, SWI5, SWSAP1, SYBU, SYDE2, SYF2, SYMPK, SYN3, SYNCRIP, SYNE4, SYNGAP1, SYNGR2, SYNGR3, SYNJ2, SYNRG, SYPL2, SYT5, TAB1,
TACC2, TACC3, TACO1, TADA1, TAF1, TAF10, TAF11, TAF12, TAF1A, TAF1C, TAF1D, TAF4, TAF4B, TAF5, TAF5L, TAF6L, TAF8, TAF9, TAFA4, TAFAZZIN, TAGLN2, TANGO2, TANGO6, TAPBPL, TARBP1,
TARBP2, TARS1, TASOR2, TASP1, TATDN2, TATDN3, TAX1BP1, TBC1D13, TBC1D14, TBC1D15, TBC1D16, TBC1D17, TBC1D20, TBC1D22A, TBC1D24, TBC1D25, TBC1D3, TBC1D3B, TBC1D3C, TBC1D3F, TBC1D3H, TBC1D3P1-DHX40P1, TBC1D3P2, TBC1D5, TBC1D8,
TBCB, TBCCD1, TBCD, TBCE, TBCEL, TBK1, TBL1X, TBL1XR1, TBL1Y, TBX6, TCAF1, TCAF2, TCAIM, TCAP, TCEA1, TCEA2, TCEA3, TCEAL1, TCEAL4, TCEAL7, TCEAL8, TCEAL9, TCEANC, TCEANC2, TCERG1,
TCF25, TCFL5, TCIRG1, TCN2, TCOF1, TCP1, TCP10L, TCP10L2, TCP10L3, TCTA, TDG, TDP2, TDRD12, TDRD3, TEAD3, TEAD4, TEC, TEDC1, TEF, TEKT4P2, TELO2, TEN1, TEN1-CDK3, TENT4A, TENT5A,
TENT5B, TESC, TESK2, TET1, TET2, TEX10, TEX12, TEX22, TEX264, TEX55, TFAP4, TFB1M, TFB2M, TFCP2, TFDP1, TFRC, TGFB3, TGFBRAP1, TGIF2, TGIF2-RAB5IF, THADA, THAP11, THAP2, THAP5, THAP6,
THAP7, THAP7-AS1, THAP8, THEM4, THNSL1, THOC3, THOC5, THOC6, THOP1, THPO, THRAP3, THUMPD2, THUMPD3, TIA1, TIAL1, TIGD1, TIGD5, TIGD6, TIMELESS, TIMM10, TIMM13, TIMM17B, TIMM21, TIMM22, TIMM23,
TIMM29, TIMM44, TIMM50, TIMM8A, TIMM8B, TIMM9, TINF2, TIPE1, TJAP1, TJP2, TK1, TKFC, TKT, TLCD3A, TLCD5, TLE1, TLE3, TLE4, TLE6, TLK2, TLL2, TLN2, TLNRD1, TLX2, TM2D3,
TM7SF2, TM7SF3, TM9SF3, TM9SF4, TMA16, TMA7, TMC6, TMC7, TMC8, TMCO4, TMED1, TMED10, TMED10P1, TMED2, TMED3, TMED5, TMED7, TMED7-TICAM2, TMEFF2, TMEM101, TMEM102, TMEM106A, TMEM114, TMEM116, TMEM119,
TMEM120A, TMEM126A, TMEM126B, TMEM127, TMEM129, TMEM131, TMEM131L, TMEM132A, TMEM132E, TMEM132E-DT, TMEM134, TMEM135, TMEM140, TMEM141, TMEM144, TMEM147, TMEM14B, TMEM14C, TMEM150A, TMEM151A, TMEM167A, TMEM169, TMEM170A, TMEM171, TMEM18,
TMEM184A, TMEM184C, TMEM185B, TMEM186, TMEM191A, TMEM191B, TMEM191C, TMEM192, TMEM205, TMEM216, TMEM219, TMEM220, TMEM222, TMEM230, TMEM232, TMEM242, TMEM250, TMEM258, TMEM259, TMEM268, TMEM272, TMEM273, TMEM33, TMEM38A, TMEM38B,
TMEM41A, TMEM42, TMEM45B, TMEM50B, TMEM51, TMEM51-AS1, TMEM52, TMEM53, TMEM59, TMEM59L, TMEM60, TMEM63B, TMEM79, TMEM80, TMEM86A, TMEM87A, TMEM87B, TMEM94, TMEM97, TMEM9B, TMPPE, TMUB1, TNFAIP1, TNFAIP3, TNFRSF10D,
TNFRSF14, TNFRSF21, TNFRSF6B, TNFSF13, TNFSF9, TNIP2, TNK2, TNKS2, TNNC1, TNPO2, TNRC18, TNRC6A, TNRC6B, TNS1, TNS3, TNS4, TOB1, TOB2, TOE1, TOGARAM1, TOLLIP, TOM1, TOM1L2, TOMM20, TOMM34,
TOMM40L, TONSL, TOP1, TOP3A, TOP3B, TOPORS, TOR1A, TOR1AIP1, TOR1AIP2, TOR3A, TOR4A, TOX4, TP53, TP53BP1, TP53I3, TP53INP1, TP53RK, TPCN1, TPD52, TPD52L1, TPD52L2, TPH2, TPP1, TPP2, TPR,
TPRG1L, TPRN, TPSG1, TPST1, TPTE, TRADD, TRAF1, TRAF3IP2-AS1, TRAF6, TRAFD1, TRAPPC12, TRAPPC2L, TRAPPC3, TRAPPC5, TRAPPC6A, TRAPPC6B, TRAPPC8, TREM1, TRIB1, TRIM11, TRIM15, TRIM2, TRIM25, TRIM3, TRIM37,
TRIM38, TRIM41, TRIM44, TRIM45, TRIM50, TRIM7, TRIM72, TRIM73, TRIM74, TRIM8, TRIP11, TRIP13, TRIP6, TRIR, TRMO, TRMT1, TRMT10B, TRMT112, TRMT2A, TRMT2B, TRMT5, TRMT6, TRMT61A, TRNAU1AP, TRNP1,
TRNT1, TRPC4AP, TRPM1, TRPM7, TRPV3, TRUB2, TSACC, TSC1, TSC2, TSC22D2, TSEN15, TSEN2, TSGA10, TSLIG1, TSLIG3B, TSN, TSNARE1, TSNAX, TSNAX-DISC1, TSPAN3, TSPAN4, TSPEAR-AS2, TSPY1, TSPY2, TSPY3,
TSPY4, TSPY8, TSR2, TSR3, TST, TSTD2, TTBK2, TTC1, TTC13, TTC19, TTC21B, TTC28, TTC3, TTC33, TTC4, TTC41P, TTC9B, TTI1, TTI2, TTLL10, TTLL11, TTLL12, TTLL4, TTLL9, TTPA,
TTTY20, TTYH3, TUBA1B, TUBA1C, TUBA8, TUBB2A, TUBB3, TUBB4B, TUBB8, TUBBP5, TUBG1, TUBG2, TUBGCP2, TUBGCP3, TUBGCP4, TUFM, TUG1, TULP3, TVP23B, TVP23C, TVP23C-CDRT4, TWSG1, TXLNA, TXLNG, TXLNGY,
TXN, TXNDC11, TXNDC12, TXNDC16, TXNDC5, TXNDC9, TXNIP, TXNL1, TXNL4B, TXNRD2, TXNRD3, TYMP, TYW1, TYW1B, U2AF1, U2AF2, U2SURP, UACA, UAP1L1, UBA1, UBA52, UBA6, UBAC1, UBAP2, UBAP2L,
UBE2B, UBE2C, UBE2D3, UBE2D4, UBE2G1, UBE2Q1, UBE2Q2P1, UBE2Q2P2, UBE2S, UBE2V1, UBE2V2, UBE2Z, UBE3C, UBE3D, UBE4B, UBFD1, UBIAD1, UBL4A, UBL5, UBN1, UBQLN1, UBQLN3, UBQLN4, UBR5, UBTD1,
UBXN1, UBXN10, UBXN2A, UBXN6, UBXN8, UCHL3, UCHL5, UCK2, UCKL1, UCP2, UFM1, UFSP1, UGT1A1, UGT2A3, UGT2B7, UHRF2, ULK3, ULK4, ULK4P1, ULK4P2, ULK4P3, UMPS, UNC13B, UNC13D, UNC50,
UNC79, UNC93B1, UNG, UNK, UNKL, UPF2, UPF3A, UPF3B, UPK3A, UPP1, UPRT, UQCC2, UQCC5, UQCC6, UQCR11, UQCRC2, UQCRFS1, UQCRH, UQCRQ, URB1, URB1-DT, URB2, URGCP, URGCP-MRPS24, UROC1,
UROD, USF2, USHBP1, USO1, USP10, USP13, USP14, USP15, USP16, USP2, USP20, USP24, USP27X, USP28, USP3, USP30, USP31, USP32, USP34, USP36, USP37, USP38, USP39, USP48, USP49,
USP5, USP6NL, USP9X, USPL1, UTP11, UTP14A, UTP15, UTP18, UTP20, UTP23, UTP25, UTP3, UTP4, UTP6, UTS2R, UVRAG, UVSSA, VAC14, VAMP2, VAMP5, VAPA, VASN, VAT1, VAV2, VDAC1,
VDAC2, VEGFB, VEZT, VGF, VGLL4, VIPR1, VKORC1, VKORC1L1, VLDLR, VMA12, VMA21, VMA22, VMAC, VPS11, VPS13C, VPS16, VPS18, VPS26A, VPS26C, VPS28, VPS33A, VPS35, VPS35L, VPS37B, VPS37C,
VPS41, VPS50, VPS53, VPS8, VSIG10, VSIG10L, VSIG2, VSNL1, VTN, VTRNA1-2, VWA2, VXN, WARS1, WASH2P, WASH3P, WASH5P, WASH7P, WASHC1, WASHC2A, WASHC2C, WASHC4, WASHC5, WASL, WBP2, WBP2NL,
WBP4, WDFY1, WDR11, WDR12, WDR18, WDR19, WDR25, WDR26, WDR31, WDR33, WDR35, WDR36, WDR4, WDR43, WDR45, WDR45B, WDR47, WDR6, WDR62, WDR7, WDR74, WDR75, WDR77, WDR81, WDR88,
WDR89, WDR90, WDSUB1, WEE1, WFDC3, WFIKKN1, WHAMM, WHAMMP2, WHAMMP3, WIPI1, WLS, WNT2B, WNT3A, WNT9A, WRAP53, WRNIP1, WSB1, WSB2, WTAP, WWC2, WWC2-AS2, WWOX, WWP2, XBP1, XKR9,
XPNPEP1, XPNPEP3, XPO1, XPO4, XPO5, XPO6, XPOT, XRCC2, XRCC3, XRCC4, XRCC6, XRN2, XRRA1, XXYLT1, XYLB, YAF2, YAP1, YARS1, YBX1, YBX2, YBX3, YDJC, YEATS2, YIF1A, YIF1B,
YIPF2, YIPF3, YIPF6, YJU2, YPEL1, YPEL2, YPEL5, YTHDC1, YTHDC2, YTHDF1, YTHDF2, YTHDF3, YWHAB, YWHAE, YWHAG, YWHAQ, YWHAZ, ZAP70, ZBED3, ZBED4, ZBED6, ZBTB1, ZBTB10, ZBTB11, ZBTB2,
ZBTB21, ZBTB24, ZBTB25, ZBTB26, ZBTB35, ZBTB37, ZBTB40, ZBTB45, ZBTB46, ZBTB47, ZBTB48, ZBTB49, ZBTB5, ZBTB7A, ZBTB7B, ZC2HC1C, ZC3H10, ZC3H11A, ZC3H15, ZC3H18, ZC3H4, ZC3H6, ZC3H7A, ZC3H7B, ZC3H8,
ZCCHC14, ZCCHC2, ZCCHC3, ZCCHC7, ZCCHC8, ZCRB1, ZCWPW1, ZDHHC11, ZDHHC13, ZDHHC16, ZDHHC17, ZDHHC4, ZDHHC8, ZER1, ZFAND1, ZFAND3, ZFAT, ZFC3H1, ZFP1, ZFP30, ZFP36L2, ZFP41, ZFP62, ZFP91, ZFP91-CNTF,
ZFP92, ZFPM1, ZFTRAF1, ZFX, ZFYVE1, ZFYVE21, ZFYVE26, ZFYVE28, ZFYVE9, ZGPAT, ZHX2, ZIM2, ZKSCAN2, ZMAT1, ZMAT3, ZMYM2, ZMYM3, ZMYM6, ZMYND12, ZMYND8, ZNF10, ZNF114, ZNF12, ZNF124, ZNF138,
ZNF140, ZNF142, ZNF146, ZNF155, ZNF165, ZNF169, ZNF17, ZNF195, ZNF2, ZNF202, ZNF207, ZNF219, ZNF22, ZNF22-AS1, ZNF221, ZNF23, ZNF24, ZNF253, ZNF26, ZNF263, ZNF273, ZNF28, ZNF280A, ZNF285, ZNF286A,
ZNF286B, ZNF292, ZNF296, ZNF3, ZNF317, ZNF318, ZNF321P, ZNF322, ZNF324, ZNF324B, ZNF335, ZNF33A, ZNF341, ZNF354A, ZNF354B, ZNF367, ZNF383, ZNF394, ZNF408, ZNF417, ZNF419, ZNF420, ZNF430, ZNF433, ZNF439,
ZNF44, ZNF441, ZNF443, ZNF444, ZNF446, ZNF451, ZNF460, ZNF468, ZNF480, ZNF485, ZNF496, ZNF500, ZNF503, ZNF503-AS2, ZNF507, ZNF511, ZNF512, ZNF513, ZNF526, ZNF527, ZNF549, ZNF552, ZNF554, ZNF556, ZNF565,
ZNF566, ZNF569, ZNF57, ZNF570, ZNF579, ZNF580, ZNF587, ZNF593, ZNF596, ZNF598, ZNF611, ZNF616, ZNF628, ZNF630, ZNF644, ZNF646, ZNF658, ZNF668, ZNF669, ZNF69, ZNF696, ZNF7, ZNF706, ZNF707, ZNF710,
ZNF717, ZNF746, ZNF747, ZNF76, ZNF767P, ZNF768, ZNF77, ZNF771, ZNF775, ZNF777, ZNF778, ZNF782, ZNF783, ZNF787, ZNF789, ZNF79, ZNF792, ZNF799, ZNF8, ZNF800, ZNF808, ZNF81, ZNF814, ZNF815P, ZNF823,
ZNF837, ZNF84, ZNF841, ZNF843, ZNF844, ZNF853, ZNF890P, ZNF90, ZNF93, ZNG1A, ZNG1B, ZNG1C, ZNG1E, ZNG1F, ZNHIT6, ZNRF2, ZNRF2P1, ZNRF2P2, ZNRF3, ZRANB2, ZRANB3, ZSCAN2, ZSCAN29, ZSWIM4, ZSWIM7,
ZSWIM8, ZZZ3
